Organism: Danio rerio
Source: Gene Ontology annotations
Aspect: biological process
Further genes annotated only to more specific terms: 2624
Evidence codes: IDA direct assay; IEA electronic annotation

Genes annotated directly (1):
- gja1b (gap junction protein alpha 1b): acts upstream of or within, IDA PMID:17599838 | involved in, IEA

Genes annotated directly: involved in, IEA (52):
- fras1 (Fraser extracellular matrix complex subunit 1)
- gje1a (gap junction protein epsilon 1a)
- gja3 (gap junction protein, alpha 3)
- gjd4 (gap junction protein delta 4)
- frem1a (Fras1 related extracellular matrix 1a)
- gja12.2 (gap junction protein alpha 12.2)
- efna2b (ephrin A2b)
- gja1a (gap junction protein alpha 1a)
- gjb1a (gap junction protein beta 1a)
- adgrv1 (adhesion G protein-coupled receptor V1)
- frem2a (FRAS1 related extracellular matrix 2a)
- dla (deltaA)
- grm6b (glutamate metabotropic receptor 6b)
- ghsra (growth hormone secretagogue receptor a)
- si:dkey-91f15.8 (si:dkey-91f15.8)
- gjd2b (gap junction protein delta 2b)
- acvr2ab (activin A receptor type 2Ab)
- gjd1b (gap junction protein delta 1b)
- slc8a2a (solute carrier family 8 member 2a)
- nos1 (nitric oxide synthase 1 (neuronal))
- jag1a (jagged canonical Notch ligand 1a)
- rab11fip2 (RAB11 family interacting protein 2 (class I))
- dlb (deltaB)
- gjc4b (gap junction protein gamma 4b)
- efna5b (ephrin A5b)
- efna4 (ephrin A4)
- slc8a2b (solute carrier family 8 member 2b)
- gjb9b (gap junction protein beta 9b)
- gjz1 (gap junction protein zeta 1)
- dlc (deltaC)
- gja13.2 (gap junction protein alpha 13.2)
- gjb9a (gap junction protein beta 9a)
- gjc4a.2 (gap junction protein gamma 4a.2)
- efna2a (ephrin A2a)
- gjd6 (gap junction protein delta 6)
- slc8a3 (solute carrier family 8 member 3)
- gja5a (gap junction protein, alpha 5a)
- jag1b (jagged canonical Notch ligand 1b)
- gjb1b (gap junction protein beta 1b)
- acvr2aa (activin A receptor type 2Aa)
- acvr2bb (activin A receptor type 2Bb)
- efna5a (ephrin A5a)
- gja10a (gap junction protein alpha 10 a)
- dld (deltaD)
- itgb4 (integrin subunit beta 4)
- gjc1 (gap junction protein gamma 1)
- jag2a (jagged canonical Notch ligand 2a)
- ghsrb (growth hormone secretagogue receptor b)
- gja12.1 (gap junction protein, alpha 12.1)
- mlnr (motilin receptor)
- gja8a (gap junction protein alpha 8 paralog a)
- gja10b (gap junction protein alpha 10 b)

GO term: cell communication
Any process that mediates interactions between a cell and its surroundings. Encompasses interactions such as signaling or attachment between one cell and another cell, between a cell and an extracellular matrix, or between a cell and any other aspect of its environment.
Identifier: GO:0007154
Parent terms: is a cellular process
Child terms with annotated genes: signal transduction (2500); cell-cell signaling (259); axon target recognition (3); cell communication by electrical coupling (4); transmission of nerve impulse (14); cell communication involved in cardiac conduction (1)
